# regulation of tyrosine phosphorylation of STAT protein

Organism: Homo sapiens
Source: miEAA, miRPathDB GO Biological process mature

microRNAs (7):
- hsa-let-7c-5p
- hsa-miR-125a-5p
- hsa-miR-125b-5p
- hsa-miR-203a-3p
- hsa-miR-223-3p
- hsa-miR-451a
- hsa-miR-503-3p
